cytoplasmic translational initiation
Saccharomyces cerevisiae S288C, Gene Ontology annotations

The process preceding formation of the peptide bond between the first two amino acids of a protein in the cytoplasm. This includes the formation of a complex of the ribosome, mRNA or circRNA, and an initiation complex that contains the first aminoacyl-tRNA.

Identifier: GO:0002183
Parent terms: is a translational initiation; part of cytoplasmic translation
Child terms with annotated genes: formation of translation preinitiation complex (11); formation of cytoplasmic translation initiation complex (9); translation reinitiation (8); cap-independent translational initiation (2)
Aspect: biological process
Evidence codes: IBA biological aspect of ancestor; IDA direct assay; IEA electronic annotation; ISS sequence or structural similarity

Genes annotated directly (11):
- GCN3 (translation initiation factor eIF2B subunit alpha): involved in, ISS PMID:27023709
- TIF1 (translation initiation factor eIF4A): involved in, IBA
- CSN9 (Csn9p): involved in, IBA
- GCD7 (translation initiation factor eIF2B subunit beta): involved in, ISS PMID:27023709
- PRT1 (translation initiation factor eIF3 core subunit b): involved in, IDA PMID:7798228; IEA
- GCD2 (translation initiation factor eIF2B subunit delta): involved in, IBA; ISS PMID:27023709
- TIF2 (translation initiation factor eIF4A): involved in, IBA
- TIF34 (translation initiation factor eIF3 subunit i): involved in, IDA PMID:7798228; IBA; IEA
- GCD1 (translation initiation factor eIF2B subunit gamma): involved in, IBA; ISS PMID:27023709
- GCD6 (translation initiation factor eIF2B catalytic subunit epsilon): involved in, ISS PMID:27023709
- HYP2 (translation elongation factor eIF-5A): involved in, IDA PMID:21451136

Genes annotated directly: involved in, IEA (4):
- HCR1 (translation initiation factor eIF3 core subunit j)
- NIP1 (translation initiation factor eIF3 core subunit c)
- RPG1 (translation initiation factor eIF3 core subunit a)
- TIF35 (translation initiation factor eIF3 core subunit g)

Further genes annotated to more specific terms (17):
TIF3, TMA20, PAT1, BUD27, TIF5, TIF11, SUI3, TMA64, FUN12, TMA22, SUI2, SUI1, RDN18-2, UGA4, GCD11, YBR062C, RDN18-1
